JNJ-7706621
Homo sapiens, DSigDB

Evidence: ChEMBL activity

Targets (1):
- TYK2 (tyrosine kinase 2)
